# USP12

Organism: Homo sapiens
Source: miEAA, miRTarBase mature

microRNAs (27):
hsa-miR-1252-5p, hsa-miR-1260b, hsa-miR-192-5p, hsa-miR-215-5p, hsa-miR-3202, hsa-miR-328-5p, hsa-miR-373-3p, hsa-miR-4271, hsa-miR-4447, hsa-miR-4472, hsa-miR-4476, hsa-miR-4533, hsa-miR-4725-3p, hsa-miR-4747-5p, hsa-miR-5196-5p, hsa-miR-625-5p, hsa-miR-6780b-5p, hsa-miR-6795-5p, hsa-miR-6876-5p, hsa-miR-6885-5p, hsa-miR-6887-5p, hsa-miR-7109-5p, hsa-miR-744-5p, hsa-miR-7515, hsa-miR-8083,
hsa-miR-92a-2-5p, hsa-miR-9500
